Organism: Homo sapiens
Source: CellMarker 2.0
Tissue: Large intestine
Condition: normal

Marker genes (7):
- ALCAM (activated leukocyte cell adhesion molecule): single-cell sequencing (PMID 29802404)
- GJC1 (gap junction protein gamma 1): single-cell sequencing (PMID 29802404)
- MEIS3 (Meis homeobox 3): single-cell sequencing (PMID 29802404)
- PART1 (prostate androgen-regulated transcript 1): single-cell sequencing (PMID 29802404)
- PTGES3L (prostaglandin E synthase 3 like): single-cell sequencing (PMID 29802404)
- RAB9B (RAB9B, member RAS oncogene family): single-cell sequencing (PMID 29802404)
- SGCA (sarcoglycan alpha): single-cell sequencing (PMID 29802404)

Cell type: PROM1Low progenitor cell, Large intestine
Papers: Tracing the temporal-spatial transcriptome landscapes of the human fetal digestive tract using single-cell RNA-sequencing. Nature cell biology 2018 (PMID 29802404)
